# gga-miR-22-5p

Organism: Gallus gallus
Source: miRDB v6.0
Method: targets predicted by MirTarget, scored from 50 to 100; a score above 80 is most likely real

Predicted targets, score 80 to 90 (69):
- GCC2 (GRIP and coiled-coil domain containing 2)
- MPZL2 (myelin protein zero like 2)
- SIM2 (SIM bHLH transcription factor 2)
- MYCBPAP (MYCBP associated protein)
- YWHAE (tyrosine 3-monooxygenase/tryptophan 5-monooxygenase activation protein epsilon)
- EAF1 (ELL associated factor 1)
- WDR7 (WD repeat domain 7)
- VPS13A (vacuolar protein sorting 13 homolog A)
- ZBTB44 (zinc finger and BTB domain containing 44)
- SIDT1 (SID1 transmembrane family member 1)
- SH2D6 (SH2 domain containing 6)
- ADSS2 (adenylosuccinate synthase 2)
- BUB1 (BUB1 mitotic checkpoint serine/threonine kinase)
- MPLKIP (M-phase specific PLK1 interacting protein)
- COMMD6 (COMM domain containing 6)
- CELF4 (CUGBP Elav-like family member 4)
- DNAJC6 (DnaJ heat shock protein family (Hsp40) member C6)
- CAPN3 (calpain 3)
- CCR6 (C-C motif chemokine receptor 6)
- DDX11 (DEAD/H-box helicase 11)
- TBC1D32 (TBC1 domain family member 32)
- PFKP (phosphofructokinase, platelet)
- DUSP27 (dual specificity phosphatase 27 (putative))
- TNIP2 (TNFAIP3 interacting protein 2)
- GPR17 (G protein-coupled receptor 17)
- POPDC3 (popeye domain containing 3)
- RMI1 (RecQ mediated genome instability 1)
- CCNG1 (cyclin G1)
- RTKN2 (rhotekin 2)
- CASP8AP2 (caspase 8 associated protein 2)
- COL19A1 (collagen type XIX alpha 1 chain)
- UXS1 (UDP-glucuronate decarboxylase 1)
- SPATA13 (spermatogenesis associated 13)
- NUDT12 (nudix hydrolase 12)
- AIG1 (androgen induced 1)
- FANCF (Fanconi anemia, complementation group F)
- NT5C2 (5'-nucleotidase, cytosolic II)
- FOPNL (FGFR1OP N-terminal like)
- EVC (EvC ciliary complex subunit 1)
- GFRAL (GDNF family receptor alpha like)
- GATA4 (GATA binding protein 4)
- SNX9 (sorting nexin 9)
- HAPLN1 (hyaluronan and proteoglycan link protein 1)
- ELAVL4 (ELAV like RNA binding protein 4)
- SERPINB2 (serpin family B member 2)
- MLLT10 (myeloid/lymphoid or mixed-lineage leukemia; translocated to, 10)
- FRMD7 (FERM domain containing 7)
- LRRC7 (leucine rich repeat containing 7)
- WDR26 (WD repeat domain 26)
- SLC25A33 (solute carrier family 25 member 33)
- TNFAIP8L3 (TNF alpha induced protein 8 like 3)
- RAB43 (RAB43, member RAS oncogene family)
- NUFIP2 (NUFIP2, FMR1 interacting protein 2)
- ATG12 (autophagy related 12)
- FAM155A (family with sequence similarity 155 member A)
- SEL1L (SEL1L ERAD E3 ligase adaptor subunit)
- FANCC (Fanconi anemia complementation group C)
- GRIA2 (glutamate ionotropic receptor AMPA type subunit 2)
- SPAM1 (sperm adhesion molecule 1)
- ADPRHL1 (ADP-ribosylhydrolase like 1)
- ALKAL2 (ALK and LTK ligand 2)
- CRISPLD1 (cysteine rich secretory protein LCCL domain containing 1)
- VEZT (vezatin, adherens junctions transmembrane protein)
- OMG (oligodendrocyte myelin glycoprotein)
- RSPH14 (radial spoke head 14 homolog)
- FBXO4 (F-box protein 4)
- SMG1 (SMG1, nonsense mediated mRNA decay associated PI3K related kinase)
- MICU3 (mitochondrial calcium uptake family member 3)
- RIMS2 (regulating synaptic membrane exocytosis 2)

Predicted targets, score 90 to 100 (25):
- AUTS2 (activator of transcription and developmental regulator AUTS2)
- LPIN2 (lipin 2)
- CLN8 (ceroid-lipofuscinosis, neuronal 8)
- GALC (galactosylceramidase)
- PNN (pinin, desmosome associated protein)
- RECK (reversion inducing cysteine rich protein with kazal motifs)
- SYT4 (synaptotagmin 4)
- GRHL1 (grainyhead like transcription factor 1)
- TSSC1 (tumor suppressing subtransferable candidate 1)
- RRM2 (ribonucleotide reductase regulatory subunit M2)
- GXYLT1 (glucoside xylosyltransferase 1)
- HIPK2 (homeodomain interacting protein kinase 2)
- SGCG (sarcoglycan gamma)
- ANKHD1 (ankyrin repeat and KH domain containing 1)
- LGALSL (galectin like)
- MAP7 (microtubule associated protein 7)
- MAGI3 (membrane associated guanylate kinase, WW and PDZ domain containing 3)
- HLCS (holocarboxylase synthetase)
- HRH1 (histamine receptor H1)
- MOV10L1 (Mov10 RISC complex RNA helicase like 1)
- COMMD8 (COMM domain containing 8)
- EPHA4 (EPH receptor A4)
- CABLES2 (Cdk5 and Abl enzyme substrate 2)
- ZCCHC10 (zinc finger CCHC-type containing 10)
- SEMA3A (semaphorin 3A)

Transcript models since retired from RefSeq, score 80 or more (57):
XM_015284222, XM_015291091, XM_004936892, XM_004940450, XM_004936887, XM_015276394, XM_015275926, XM_015288644, XM_015278447, XM_015293518, XM_004935662, XM_015295504, XM_015291092, XM_015276816, XM_015287389, XM_015287075, XM_015286977, XM_015295490, XM_015287076, XM_015295503, XM_004935896, XM_015278448, XM_004936919, XM_015279754, XM_015286976,
XM_015284226, XM_015295498, XM_015279125, XM_015284223, XM_015291089, XM_015280621, XM_015276814, XM_015295223, XM_015291093, XM_015295489, XM_015277387, XM_015277504, XM_015276393, XM_015284806, XM_415453, XM_426268, XM_015291090, XM_015290688, XM_003641695, XM_015275687, XM_015284104, XM_015293519, XM_015290497, XM_015295502, XM_015282021,
XM_004936888, XM_004937848, XM_015287475, XM_015284224, XM_015283349, XM_015278446, XM_003642995
